Probst bundles
Homo sapiens, Human Phenotype Ontology gene annotations

Probst bundles (also known as longitudinal callosal fascicles) are neuroanatomical homologues to the corpus callosum and can occur in association with callosal agenesis. Probst bundles are white matter fibers that normally cross the corpus callosum but (because of the agenesis of the corpus callosum) fail to cross the midline, such that when they reach the corticoseptal boundary, they turn and run parallel to the interhemispheric fissure within the septal leaves, indenting the medial walls of the lateral ventricles.

Identifier: HP:0034054
Parent terms: is a Abnormal corpus callosum morphology

Genes with this phenotype in their diseases (1):
- NFIB (nuclear factor I B): macrocephaly, acquired, with impaired intellectual development (OMIM:618286, 1/15)
